Organism: Homo sapiens
Source: Enrichr library DepMap CRISPR GeneDependency CellLines 2023
Set type: genes whose CRISPR knockout reduces the fitness of a cancer cell line
Resource: https://depmap.org/

Genes (406):
AARS2, ACAD9, ACSL3, ADAM11, ALDOC, ANKRD11, ANKRD31, ANKRD39, APH1A, APOC1, ARHGEF11, ARL6IP6, ARPC5, ASCC3, ATG4D, ATP23, ATP5MGL, BAP1, BCS1L, BECN1, BLTP2, BRCA1, BRCA2, BRD2, BTAF1,
C1QBP, CASC3, CBLL1, CCDC137, CCDC88B, CCNB1IP1, CD6, CDC42SE1, CEPT1, CFD, CHCHD5, CHTF18, CHTF8, CHTOP, CIMAP2, CIT, CNOT2, COA3, COA7, COASY, COG4, COPRS, COQ3, COQ5, CORO6,
COX11, COX4I1, COX5B, COX6B1, CS, CSH2, CYB5R4, CYC1, CYP27B1, CYP2D6, DCP2, DDN, DDX1, DENND2C, DHX30, DHX40, DICER1, DLG4, DMAC1, DNAJA1, DOLPP1, DPH2, DPPA5, DROSHA, DSCC1,
DUXA, DYRK1A, EARS2, EEFSEC, EIF2AK4, ELANE, EMC1, EMC2, EMC4, EMC6, ENDOG, ENO1, ENPP7, EPOP, ERAL1, ERBB2, ERBB4, FAHD2A, FAM186B, FAM229A, FAM50A, FANCD2, FASTKD5, FDX1, FERMT2,
FKBP1A, FOXO3B, FOXRED1, FRAT1, FSCN2, FUBP1, GATB, GATC, GFM1, GJA1, GJA5, GLRX5, GLUL, GMNN, GNAQ, GOLGA6D, GOLGA6L6, GOLGA8N, GOT2, GPATCH1, GPATCH8, GPI, GPR132, GRK2, GRN,
GRSF1, GSTM4, H2AC21, H2AC25, H2BC18, H2BC26, HARS2, HCFC1R1, HDHD5, HIGD2A, HIKESHI, HK2, HNRNPA1L2, HNRNPF, HNRNPR, HOXB9, HSD17B10, HUS1, IBA57, IL17D, INHBE, INPP4A, IP6K2, ITGAV, ITGB5,
KATNB1, KCTD10, KIAA1143, KIAA2013, KIF14, KIFC1, KPNA2, KRABD5, KRAS, KRT33A, KRT83, KRTAP5-3, LARS2, LASP1, LIAS, LIMD2, LIX1L, LLPH, LRRC71, LSM14A, MACROH2A1, MANF, MARCHF5, MBTPS2, MCMBP,
MEN1, METTL1, METTL17, MIB1, MINDY2, MIPEP, MLX, MMGT1, MRE11, MRM1, MROH7, MRPL12, MRPL13, MRPL14, MRPL15, MRPL16, MRPL17, MRPL18, MRPL19, MRPL2, MRPL20, MRPL23, MRPL24, MRPL28, MRPL46,
MRPL48, MRPL50, MRPL51, MRPL54, MRPL58, MRPL9, MRPS15, MRPS17, MRPS18B, MRPS18C, MRPS2, MRPS25, MRPS26, MRPS28, MRPS30, MRPS31, MRPS35, MRPS6, MRPS7, MRPS9, MSL1, MT1F, MT1H, MT2A, MYO9B,
NDE1, NDUFA1, NDUFA2, NDUFA6, NDUFA8, NDUFAF4, NDUFAF5, NDUFAF6, NDUFAF7, NDUFB11, NDUFB2, NDUFB4, NDUFB5, NDUFB6, NDUFC1, NDUFS1, NDUFS2, NDUFS3, NDUFV1, NDUFV2, NFKBIE, NFU1, NIPA2, NISCH, NOA1,
NPB, NR2C2AP, NUDT17, NUTM2A, OR1E2, OR4K1, OR7C2, OTUD5, OVGP1, OXSM, P4HTM, PALB2, PARS2, PC, PCED1B, PCNT, PDCD6IP, PDE12, PDGFRA, PDS5A, PDSS1, PET117, PHF12, PHF23, PKIG,
PLAC9, PLEKHM1, PLXDC1, PNKP, POLG, POLG2, POLR1G, POLR3D, POM121, PPIH, PPL, PPM1J, PPP6R3, PRAMEF18, PRORP, PRPF39, PSME1, PSTK, PTBP1, PTCD1, PTK2, PTK6, PXN, QRSL1, RAB35,
RAB7A, RANBP1, RBM10, RBM15, RBSN, RCC1L, RELA, RFC1, RNF123, RNF168, RNF181, RNF40, RPL22L1, RSAD1, SALL4, SCG5, SCNM1, SCO2, SCYL1, SEPSECS, SIGLEC11, SIRT7, SLC16A1, SLC25A10, SLC29A2,
SLC30A9, SLC38A2, SLMAP, SP3, SPAG5, SPMAP1, SRD5A3, SREK1, SRRM2, SSBP1, STAMBP, STAT5A, STEEP1, STK11, STK3, SUZ12, TCERG1, TEKT4, THAP3, THOC6, TIMMDC1, TIPRL, TLCD1, TMEM185B, TMEM270,
TMIGD1, TMSB10, TMX1, TMX2, TNPO1, TOR1AIP2, TOX4, TPRKB, TRAF4, TRAF7, TRIM28, TRMT10C, TRMT6, TRNAU1AP, TRPM8, TRPV2, TRUB2, TSFM, TTC22, TUBB2B, TUBD1, TUBG2, TWF1, TWNK, TXNDC9,
TXNRD1, TYRO3, UAP1, UBA6, UBE2S, UBE2Z, UBR5, UNC50, UPF3A, UQCR10, VCL, VCPIP1, VMA21, VOPP1, VPS36, VPS45, WAC, WARS2, WBP4, WDR76, WRN, XRCC2, YAP1, YEATS2, YIPF3,
YPEL1, ZC3H13, ZFC3H1, ZFP36L1, ZFR, ZNF217

Set: C-33 A
